microRNA set: GO0045860 positive regulation of protein kinase activity
Species: Mus musculus
Database: miEAA, miRWalk GO mature

microRNAs (18):
mmu-miR-124-3p mmu-miR-136-5p mmu-miR-149-5p mmu-miR-155-5p mmu-miR-17-5p mmu-miR-181a-5p mmu-miR-183-5p mmu-miR-19b-3p mmu-miR-24-3p mmu-miR-26a-5p mmu-miR-297a-5p mmu-miR-301b-3p mmu-miR-30e-5p mmu-miR-34b-5p mmu-miR-362-5p mmu-miR-425-5p mmu-miR-758-3p mmu-miR-9-5p
